negative regulation of apoptotic process involved in outflow tract morphogenesis
Rattus norvegicus, Gene Ontology annotations

Any process that stops, prevents or reduces the frequency, rate or extent of apoptotic process involved in outflow tract morphogenesis.

Identifier: GO:1902257
Synonyms: down regulation of apoptotic process involved in outflow tract morphogenesis; down-regulation of apoptotic process involved in outflow tract morphogenesis; downregulation of apoptotic process involved in outflow tract morphogenesis
Parent terms: is a regulation of apoptotic process involved in outflow tract morphogenesis; is a negative regulation of apoptotic process involved in morphogenesis
Regulates: negatively regulates apoptotic process involved in outflow tract morphogenesis
Aspect: biological process
Evidence codes: ISO sequence orthology

Genes annotated directly (2):
- Foxc2 (forkhead box C2): acts upstream of or within, ISO
- Foxc1 (forkhead box C1): acts upstream of or within, ISO
